786O
Homo sapiens, Harmonizome dataset CCLE Cell Line Gene Expression Profiles

Human renal cell adenocarcinoma cell line, established from a 58 years old caucasian male. (BRENDA Tissue and Enzyme Source Ontology, BTO_0003781)

Set type: cell line
Association: gene-cell line associations by differential expression of gene across cell lines
Measurement: gene expression by microarray

High expression (238):
CDK15, TRAF2, AMZ1, TMEM141, SPINT3, AMPD2, PSMD9, PPBPP2, LRRC3, GABRR3, TREML4, POU5F1P3, TNFRSF9, RIPOR1, MARCHF3, SZRD1, STAC, DAPK3, WDR1, CD70, IL32, RNF126, RAB35, CCDC124, KRT79,
JPT2, SLN, RANGAP1, OR2B2, LOC100506895, POFUT2, LOC146513, UBE2J2, SURF4, ASPHD1, TMEM222, LRRC61, HOXD4, FAM187B, HDLBP, SLC17A9, CIB1, RRP12, BCORP1, LRRN4, TMEM248, RRAD, OR10A3, LFNG, CHMP6,
SNAPC2, DDA1, OSTM1-AS1, SH3BP5L, CYREN, TUBA1C, ZNF32-AS3, FSTL3, IMPG1, TRIP13, LOC643923, TMEM165, TPRA1, TMED9, EMD, OR52D1, PES1, RAB42, FZR1, CSN1S1, VAMP3, CRIPAK, FAM24A, AP1S1, TMEM54,
POP7, SEM1, ZSWIM2, BCL7B, APOL1, ARPC1B, EGOT, SLAMF8, GGTLC1, C1QL1, PLK1, SAPCD2, CDR1, LOC100506286, SLITRK2, FBXW5, SGTA, METTL21C, ASB15, COLGALT1, GPR25, LGALS13, BIRC5, CLEC4E, ACOX3,
PGAM5, GSC2, TNPO3, B3GNT4, PRXL2C, LOC100505716, SYTL3, HJURP, UPP2, GMPPA, PFKP, TUBB4B, OR2W1, BPNT2, ATAD3A, ERI3, GNB1L, MAGEB18, OR2L1P, TUBA1B, LOC401317, EFHD2, SSNA1, MED10, HPS6,
CREB5, TAGLN2, DEXI, NPY2R, ILDR2, C22orf23, LOC157273, ECPAS, NCS1, PDAP1, DCST1, MMP24, C10orf55, ACTR1A, RNASET2, CHMP1A, NUDC, DNAJB12, SACS-AS1, UMODL1-AS1, SELENOM, GPR107, GAL3ST1, RHEB, NDST1,
PDRG1, TBC1D29P, FLNA, POP1, MAP4, CARD10, PMM2, GPR61, PRNT, TNIP2, SPATA4, KIFC1, CCNQ, GNB2, POLR3H, NSUN5, CDCA8, IRAK1, SLC2A6, CTRC, RHOC, TOMM34, PDE10A, UGT1A6, ACTR3C,
CKS2, DPPA4, NEK6, THOP1, RHBDF2, ECE1, TSPYL3, RARRES2, CNN2, RABEPK, IMPDH1, TMEM185A, CHRNB3, DNAJC25, OR3A1, RRP9, SCN2B, LOC284950, CXCR1, GNAI2, LOC100507201, UGT1A8, C1orf159, PAGE5, TRIO,
TAF6, TMPRSS12, HABP4, DEPP1, CTXN3, ELOVL1, DPM2, POMGNT1, RAD54B, TMUB1, LINC00477, TNFSF9, MSANTD3, TMEM259, PHPT1, PISD, PSMD1, LOC440117, SPHK1, ELFN2, TMEM208, ANKRD52, EMC8, RABL6, PYCR1,
KYAT1, GFRA1, NPBWR2, PRICKLE3, PSMB7, AGXT2, ENPEP, NRP2, HOMER2, POU5F1P4, UBR4, IL36B, TLR8

Low expression (193):
LOC286114, SAV1, SLC25A33, SULT1B1, MIR9-1HG, BHLHE23, RALGAPA1, IGF1, PRPF39, HIF1A, MTRES1, ATOSA, CIMIP1, DAO, GRIP1, KCNJ11, LOC100507006, TRAPPC11, DNAAF2, CDKN2AIP, UFSP2, TRIM32, TMEM184C, ZFYVE1, PAQR5,
BPI, EAPP, HMGA1, GPR45, CFAP92, KIF17, TIGD4, TRIM23, ATG14, SYCE1, CD8A, DISC1, MYADML2, SRP9, PWRN2, ZNF362, LRRN2, ZNF79, C22orf46P, PIWIL1, CASP16P, DHRS12, KCNJ14, PCDHB7, TOB1,
PNPLA5, LRRC56, ZMYND12, H2BC5, GPR146, TMEM198B, UPK2, NUP210L, KRTAP3-2, ZFYVE26, FGF7, IFT140, ERC2-IT1, SLC25A42, F7, KIF6, ZFTA, KBTBD7, PRMT9, KLLN, ZNF333, KAT6A, TSSK1B, C14orf180, DRAXIN,
ZBTB1, MSH3, SRL, CMTR2, ZCCHC3, KLHDC2, TMEM176A, KIR2DS4, PLA2G1B, ZBTB42, EZH1, ANKRD30A, NATD1, NEIL1, HTR5A, UBR2, ANKRA2, CAPN8, ANKHD1, H2BC6, PTK2B, CIPC, ZNF846, GPBP1, CIC,
CNST, ZNF561, FCRL5, SLC6A11, H2BC7, DHRS4-AS1, LOC90834, PXMP4, TMEM252, NIPSNAP2, DHX29, SYCN, ATP8B4, PON3, PPP1R1C, ADGRL1, GCK, SLC22A17, DSC3, SLC35D3, SLC25A45, APLP1, TCP10L, MYH11, PCP4,
SLC25A48, LOC100506272, VARS2, ZFP62, MZF1, PREPL, VPS11, MINDY2, JUP, SLC38A9, RAB3IL1, GATA5, EMSY, COX6B2, MYCBPAP, PPWD1, LRRC36, KRTAP3-1, ADIPOQ, DYNLT5, THBS3, ZNF784, SMCP, LOC286178, ZFP69,
CTR9, ZNF397, CNGA4, CHCT1, VN1R2, ETFRF1, ZNF280C, LOC100506731, KLHDC8B, CSDC2, OR2J3, CCDC57, INKA2, CCDC25, DAAM1, LINC02210, NR4A1, BAG4, GAL3ST4, MS4A5, ARHGAP39, PRSS27, DBIL5P2, GLIS3-AS1, FAM24B,
NDUFB1, TOX4, TIGD1, MGME1, POU6F2, H2BC21, C1RL, SLC38A3, NDUFA3, KRTAP1-3, TPT1, TOGARAM1, PIK3R6, GID4, PDCD1, BDP1, ICAM5, PRSS3
